immunodeficiency 12
Homo sapiens, Alliance of Genome Resources disease annotations

A combined immunodeficiency characterized by decreased titers of specific antibodies and impaired T cells proliferative responses to mitogens that has material basis in homozygous or compound heterozygous mutation in the MALT1 gene on chromosome 18q21.32.

Identifier: DOID:0111988
Synonyms: combined immunodeficiency due to MALT1 deficiency; IMD12
Parent terms: is a autosomal recessive disease; is a combined immunodeficiency
Evidence codes: IAGP association of genotype and phenotype

Associated genes (1):
- MALT1 (MALT1 paracaspase): implicated, IAGP
